Organism: Homo sapiens
Source: Enrichr library Rummagene transcription factors
Set type: gene sets mined from supplementary tables of open-access papers
Resource: https://rummagene.com/

Genes (680):
AAAS, ABCC1, ABCD3, ABHD11, ABHD12, ABHD6, ACBD3, ACBD5, ACSL3, ACSL4, ADAM15, ADAM17, ADCY6, ADCY9, ADGRL2, AGPAT1, AGPAT5, AHCTF1, AKAP1, ALDH3A2, ALG5, ALG9, ALS2, AMFR, ANKLE2,
ANKRD46, ANO10, ANO6, ANTXR1, AP1S1, APOL1, APOL2, APP, ARF1, ARFGAP2, ARFGAP3, ARHGAP1, ARHGEF4, ARL3, ARL6IP5, ARL6IP6, ARMC10, ARV1, ASIC1, ASIC2, ASPH, ATAD3A, ATAD3B, ATAD3C, ATF6,
ATF6B, ATL1, ATL2, ATL3, ATP13A1, ATP1A1, ATP1A2, ATP1A3, ATP2A2, ATP2A3, ATP2B1, ATP2B4, ATP6AP2, ATP6V0A1, ATP6V0A2, AUP1, B3GALT6, BAG4, BAG5, BAX, BCAP29, BCAP31, BCL2L13, BET1, BET1L,
BLZF1, BNIP1, BRD1, BSDC1, BSG, C1QBP, CACHD1, CADM1, CALU, CAMLG, CANX, CARMIL3, CCDC47, CCDC80, CCPG1, CD320, CDH2, CDK5RAP3, CDKAL1, CDON, CELSR1, CELSR2, CENPN, CEPT1, CERS1,
CERS2, CERS6, CHCHD3, CHMP7, CHP1, CIAO2B, CISD1, CISD2, CKAP4, CLCC1, CLGN, CLMN, CNNM2, CNNM3, CNNM4, CNST, COLEC12, COMTD1, COPE, CPD, CPLX1, CSNK2B, CTAGE1, CTAGE15, CTAGE4,
CTAGE6, CTAGE8, CTAGE9, CXADR, CYB5A, CYB5B, CYB5R3, CYP51A1, DCAF10, DCAF8, DCBLD1, DDRGK1, DDX50, DDX52, DDX54, DERL2, DGCR2, DHCR7, DHRS1, DHRS13, DHRS7, DNAJC1, DNAJC14, DNAJC16, DNAJC18,
DNAJC25, DNAJC25-GNG10, DNAJC3, DNAJC8, DNM1L, DPP9, DPY19L3, DSC2, EBAG9, EI24, EIF2AK3, ELOVL1, ELOVL5, EMC1, EMC2, EMC3, EMC4, EMC7, EMC8, EMD, EPC2, EPHB4, ERGIC1, ERGIC3, ERN1,
ERP29, ESYT1, EXD2, EXT2, FADS1, FADS2, FAF2, FAM114A2, FAM169A, FAM177A1, FAM184A, FAM219A, FAT1, FAT4, FBL, FBXL20, FBXL4, FBXO28, FDFT1, FKBP8, FLAD1, FLOT1, FLOT2, FLVCR1, FNDC3A,
FNDC3B, FPGT-TNNI3K, FUNDC2, FURIN, FZD6, GGCX, GGT7, GJA1, GLG1, GOLGA3, GOLGA5, GOLGB1, GOPC, GORASP2, GOSR1, GOSR2, GPAA1, GPAT4, GPHRA, GPHRB, GPR108, GRAMD1A, GRAMD1B, GRAMD4, GUCY1B1,
HACD2, HACD3, HAX1, HERPUD1, HIGD1A, HK1, HM13, HMGCR, HMOX1, HMOX2, HSP90B1, HSP90B2P, HSPA13, HSPA5, HYOU1, ICMT, IFNGR1, IGF1R, IGF2R, IKBIP, IL6ST, IMMT, ITGA6, ITGAV, ITGB1,
ITGB5, ITPR1, ITPR2, ITPR3, ITPRIP, ITPRIPL1, JAG2, JPH1, KCNQ5, KDSR, KIAA0319L, KTN1, LBR, LEMD3, LIFR, LMAN1, LMNA, LMNB1, LMNB2, LNPEP, LPCAT1, LPCAT2, LPCAT4, LRCH4, LRIG1,
LRIG2, LRIG3, LRP2, LRP6, LRPAP1, LRRC57, LRRC59, LRRC8A, LRRC8C, LRRC8D, LSG1, LSR, LYSMD3, MACO1, MAGT1, MAVS, MBOAT2, MBOAT7, MCAM, METTL9, MFF, MGRN1, MIA2, MIA3, MICAL2,
MICU2, MIEF1, MIGA1, MLEC, MLX, MMGT1, MOSPD2, MPZL1, MRPL24, MSL3, MTARC1, MTCL3, MTDH, MTFR1, MTX3, MXRA7, NBAS, NDC1, NDUFAF2, NENF, NFXL1, NOMO1, NOMO2, NOMO3, NOP53,
NOTCH2, NOTCH3, NPTN, NSDHL, NTMT1, NUP107, NUP133, NUP153, NUP155, NUP160, NUP210, NUP35, NUP42, NUP50, NUS1, OCIAD1, OCLN, ODR4, OSBP, OSBPL10, OSBPL2, OSBPL5, OSBPL8, OSBPL9, PALD1,
PANX1, PBXIP1, PCNX3, PCYOX1, PCYT1A, PDCL, PDE3B, PDIA3, PDIA4, PDIA6, PDXDC1, PDXDC2P, PDZD8, PEX11B, PEX19, PGRMC1, PGRMC2, PGS1, PIEZO1, PIGK, PIGS, PIGT, PKD2, PKMYT1, PLEKHA3,
PLEKHA8, PLEKHA8P1, PLPP6, PLXNA3, PNPLA6, PODXL2, POM121, POM121B, POM121C, POMGNT1, POMK, POMT1, POR, PPIB, PPT1, PRAF2, PREB, PRKCH, PRKCSH, PRR11, PRXL2A, PSEN2, PTDSS1, PTDSS2, PTK7,
PTPN1, PTPN2, PTRH2, RAB10, RAB11B, RAB12, RAB14, RAB18, RAB1A, RAB1B, RAB1C, RAB22A, RAB23, RAB27A, RAB29, RAB2A, RAB33B, RAB34, RAB39A, RAB39B, RAB3B, RAB3C, RAB3D, RAB3GAP1, RAB3GAP2,
RAB4B, RAB6A, RAB6B, RAB6C, RAB6D, RAB7A, RAB8A, RAB8B, RAB9A, RABL3, RAC1, RALB, RANBP6, RAP1B, RAP1BL, RCN1, RDH10, REEP1, REEP2, REEP3, REEP4, REEP5, REEP6, RER1, RETREG2,
RETREG3, REV3L, RFT1, RHBDF2, RHOG, RIF1, RMDN3, RNF113A, RNF121, RNF157, RNF185, RNF5, RPL10A, RPLP1, RPN1, RRBP1, RTN1, RTN3, RTN4, RUSF1, SAP30BP, SAR1A, SAR1B, SARAF, SC5D,
SCAMP1, SCAMP2, SCAMP3, SCAMP4, SCARB1, SCARF2, SCD, SCFD1, SEC11A, SEC13, SEC16A, SEC22A, SEC22B, SEC23IP, SEC62, SEC63, SELENOI, SELENOS, SENP2, SFT2D3, SGPL1, SGPP1, SHB, SLC12A2, SLC12A4,
SLC12A6, SLC16A1, SLC19A1, SLC1A5, SLC20A1, SLC25A46, SLC26A2, SLC27A3, SLC27A4, SLC30A1, SLC30A5, SLC30A6, SLC33A1, SLC35B2, SLC35E1, SLC35F5, SLC39A10, SLC39A14, SLC39A6, SLC39A7, SLC3A2, SLC4A2, SLC4A7, SLC6A15, SLC7A1,
SLC7A5, SLC9A1, SLITRK5, SLITRK6, SLMAP, SMCR8, SMIM19, SMNDC1, SMPD4, SNAP29, SNAP47, SOAT1, SPAG7, SPCS1, SPCS2, SPCS3, SPDL1, SPG7, SPTLC2, SQLE, SRC, SRPRA, SRPRB, SSR1, SSR3,
ST7, STBD1, STEEP1, STIM1, STIM2, STOM, STT3B, STX16, STX17, STX18, STX4, STX5, STX6, STX7, STX8, SUCO, SUN1, SUN2, SURF4, SYAP1, SYNE1, SYNE2, SYNE3, SYNJ2BP, TACC1,
TAOK2, TAOK3, TAP1, TAPT1, TBC1D20, TBC1D22B, TBL2, TDRKH, TECR, TEX2, TEX264, TFRC, TGFBR1, TM9SF2, TMC7, TMCC1, TMCO1, TMED8, TMED9, TMEM109, TMEM120A, TMEM120B, TMEM131, TMEM131L, TMEM135,
TMEM161A, TMEM201, TMEM209, TMEM214, TMEM237, TMEM245, TMEM38B, TMEM39A, TMEM87A, TMEM9, TMPO, TMPPE, TMTC2, TMX1, TMX2, TMX3, TNNI3K, TOMM22, TOMM70, TOR1AIP1, TOR1AIP2, TRABD, TRAM1, TRIM13, TRIM32,
TRIP11, TRPM4, TRPM7, TSPAN10, TTC17, TYW1, TYW1B, UBAC2, UBE2J1, UBE4A, UBL4A, UBXN4, UBXN8, UFSP2, UGT8, UNC93B1, USE1, USP20, USP32, USP33, USP6, VAMP7, VANGL1, VANGL2, VAPA,
VAPB, VAT1, VEZT, VKORC1, VKORC1L1, VMA12, VMA22, VMP1, VPS13A, VRK2, VTI1A, VTI1B, WDR41, WFS1, WLS, YIF1A, YIPF3, YIPF4, YIPF5, YKT6, ZC3HAV1, ZDHHC13, ZDHHC18, ZDHHC20, ZFPL1,
ZFYVE27, ZMPSTE24, ZNF830, ZSCAN20, ZW10

Gene set: PMC6126969-NIHMS979612-supplement-7.xlsx-Tab 1 BioID ERM proteome-Gene Name ETV5
Study: PMC6126969
